# P3.p hermaphrodite

Organism: Caenorhabditis briggsae
Source: WormBase anatomy annotations

descendent cell of post-embryonic blast cell P3, posterior in hermaphrodite.

Genes expressed here (1):
- Cbr-catp-1 (Protein CBR-CATP-1): WBPaper00029059

Identifier: WBbt:0008112
Parent terms: is a P3.p; is a vulval precursor cell
